Organism: Homo sapiens
Source: MSigDB 2026.2.Hs, GO biological process

Members (5):
IL6ST MIR29B1 SRC TLR9 YAP1

Set: GOBP_INTESTINAL_EPITHELIAL_CELL_DEVELOPMENT
intestinal epithelial cell development
Exact source: GO:0060576
